BGC-823_cell
Homo sapiens, Enrichr library Jensen TISSUES

Set type: genes or proteins expressed in a tissue or cell type
Resource: http://tissues.jensenlab.org/

Genes (20):
- AP001631
- GACAT2 (gastric cancer associated transcript 2)
- HNF1A-AS1 (HNF1A antisense RNA 1)
- HSA-MIR-129-1-3P
- HSA-MIR-148A-3P
- HSA-MIR-196B-3P
- HSA-MIR-29B-2-5P
- HSA-MIR-374B-3P
- MIR4298 (microRNA 4298)
- MIR645 (microRNA 645)
- NAIF1 (nuclear apoptosis inducing factor 1)
- OR2D2 (olfactory receptor family 2 subfamily D member 2)
- PHB2 (prohibitin 2)
- PIP5KL1 (phosphatidylinositol-4-phosphate 5-kinase like 1)
- RABL2B (RAB, member of RAS oncogene family like 2B)
- RASAL1 (RAS protein activator like 1)
- SUN1 (Sad1 and UNC84 domain containing 1)
- TRAF3IP2-AS1 (TRAF3IP2 antisense RNA 1)
- UBA2 (ubiquitin like modifier activating enzyme 2)
- ZKSCAN1 (zinc finger with KRAB and SCAN domains 1)
